GO term: negative regulation of toll-like receptor 2 signaling pathway
Species: Homo sapiens
Database: Gene Ontology annotations
Description: Any process that stops, prevents, or reduces the frequency, rate, or extent of toll-like receptor 2 signaling pathway.
Identifier: GO:0034136
Synonyms: negative regulation of TLR2 signaling pathway; negative regulation of toll-like receptor 2 signalling pathway
Parent terms: is a negative regulation of immune system process; is a negative regulation of signal transduction; is a regulation of toll-like receptor 2 signaling pathway
Regulates: negatively regulates toll-like receptor 2 signaling pathway
Aspect: biological process
Evidence codes: IEA electronic annotation; IGI genetic interaction; IMP mutant phenotype; ISS sequence or structural similarity; NAS non-traceable author statement

Genes annotated directly (6):
- TNFAIP3 (TNF alpha induced protein 3): involved in, NAS PMID:15142865
- TREM2 (triggering receptor expressed on myeloid cells 2): involved in, ISS (occurs in mature microglial cell; part of negative regulation of neuroinflammatory response); IEA
- ACOD1 (aconitate decarboxylase 1): involved in, ISS
- TLR6 (toll like receptor 6): involved in, IGI with ComplexPortal:CPX-1134, TLR2 (occurs in embryonic cell (metazoa); occurs in kidney cell; negatively regulates interleukin-8 production; part of cellular response to amyloid-beta) PMID:22198949
- MFHAS1 (multifunctional ROCO family signaling regulator 1): involved in, IMP PMID:26599367; IEA
- LYN (LYN proto-oncogene, Src family tyrosine kinase): involved in, ISS
